Curated Gene Ontology annotations of one organism
Evidence codes: ISS sequence or structural similarity

mitochondrial inner membrane (cellular component, GO:0005743)
- MT-ND2 (NADH-ubiquinone oxidoreductase chain 2): located in, ISS

NADH dehydrogenase (ubiquinone) activity (molecular function, GO:0008137)
- MT-ND2: enables, ISS

mitochondrial electron transport, NADH to ubiquinone (biological process, GO:0006120)
- MT-ND2: involved in, ISS

mitochondrial respiratory chain complex I assembly (biological process, GO:0032981)
- MT-ND2: involved in, ISS

Organism: Saccopteryx bilineata
